Organism: Mus musculus
Source: MSigDB 2026.2.Mm, GO biological process

Members (138):
Gstm5, Cyp2c38, Sult2a4, Fmo6, Nos1, Cyp4b1, Fmo1, As3mt, Aox2, Cyp2c55, Cyp26a1, Sult1b1, Cyp2j12, Cyp2d26, Ugt1a6a, Cyp3a11, Akr1c12, Ugt1a1, Cyp2j8, Cbr1b, Cyp26b1, Cyp2j7, Cyp2u1, Cyp2a4, Upp2,
Abhd10, Ahr, Cyp2c39, Cyp2j5, Sult1c1, Cyp3a41a, Cyp2b23, Cyp1b1, Aox4, Gsto2, Gstm2, Tpmt, Cyp2c70, Cyp3a16, Aadac, Acsl1, Guk1, Acaa1a, Ugt2a2, Cyp2c40, Ugt2b34, Cyp2d11, Gsta3, Grin1, Cyp2c69,
Gsta5, Cad, Cyp2w1, Cyp2c37, Cyp2t4, Pon3, Slco1a6, N6amt1, Nudt15, Cyp3a44, Vkorc1, Nr1i2, Cyp2a12, Gsto1, Cyp2s1, Gstm7, Sult1a1, Ugt1a6b, Gstp2, Cyp2j6, Cyp2a5, Cbr1, Aox3, Aldh2, Cyp2c29,
Abcc2, Aox1, Gstp1, Gstp3, Cyp2e1, Cyp2b19, Hnf4a, Ugt2a1, Sult2a7, Cyp2f2, Gstt1, Cyp2b13, Rorc, Sult2a2, Cyp2r1, Sult2a3, Fmo2, Aip, Cyp4f15, Cyp2c50, Ahrr, Cyp2c66, Sult2a8, Gsta4, Slco1b2,
Cyp2ab1, Dpyd, Prkce, Cyp2d9, Sult2a5, Slco1a1, Cyp2d34, Bphl, Gsta1, Cyp2c65, Cyp2c54, Gsta2, Fmo5, Rora, Cyp2c23, Akr1c13, Cyp46a1, Fmo4, Cryz, Cyp2c68, Ugt2b1, Cyp2c67, Cyp1a2, Ugt2a3, Cyp2d22,
Acaa1b, Nceh1, Gstm4, Cyp2b9, Cyp2d10, Abcb11, Cyp2b10, Sult2a6, Fmo3, Rbbp9, Gstm1, Cyp1a1, Sult2a1

Set: GOBP_XENOBIOTIC_METABOLIC_PROCESS
xenobiotic metabolic process
Exact source: GO:0006805
